Organism: Rattus norvegicus
Source: miEAA, miRBase Seed family mature

microRNAs (1):
- rno-miR-6323

microRNA set: GGAACUC
